# absent metoptic pillar

Organism: Mus musculus
Source: Mouse Genome Informatics, Mammalian Phenotype annotations of single-gene genotypes

absence of the posterior border of the optic nerve foramen

Genes whose perturbation gives this phenotype (2):
- Rarg (retinoic acid receptor, gamma): Rarg<tm1Ipc>/Rarg<tm1Ipc> PMID:9240560
- Rarb (retinoic acid receptor, beta): Rarb<tm1Mma>/Rarb<+> PMID:9240560; Rarb<tm1Mma>/Rarb<tm1Mma> PMID:9240560

Identifier: MP:0010705
Synonyms: agenesis of the metoptic pilar; metoptic pilar agenesis
Parent terms: is a abnormal optic canal morphology
